Gene set: PIK3CB
Species: Homo sapiens
Database: Harmonizome dataset Pathway Commons Protein-Protein Interactions
Description: phosphatidylinositol-4,5-bisphosphate 3-kinase, catalytic subunit beta. This gene encodes an isoform of the catalytic subunit of phosphoinositide 3-kinase (PI3K). These kinases are important in signaling pathways involving receptors on the outer membrane of eukaryotic cells and are named for their catalytic subunit. The encoded protein is the catalytic subunit for PI3Kbeta (PI3KB). PI3KB has been shown to be part of the activation pathway in neutrophils which have bound immune complexes at sites of injury or infection. Alternative splicing results in multiple transcript variants. [provided by RefSeq, Dec 2011] (NCBI Entrez Gene Database, 5291)
Link: http://www.ncbi.nlm.nih.gov/gene/5291
Set type: interacting protein
Association: protein-protein associations from low-throughput or high-throughput protein-protein interaction data
Measurement: association by data aggregation

Genes (498):
ABI1, ABI2, ACTB, ACTBL2, ACTG1, ACTR2, ACTR3, ADAP1, ADAR, AGER, AGTR2, AIFM1, AKT1, AKT2, AKT3, ALAS1, ALK, ALYREF, ANGPT1, ANXA2, AP1M2, APC, ARAP1, ARAP3, ARF6,
ARHGAP12, ARHGAP20, ARHGEF4, ARPC1A, ARPC2, ARPC3, ARPC4, ARPC5, ASAP1, ASAP2, ATP1A1, ATP1A3, ATXN2L, B2M, BAIAP2, BCR, BRK1, BTK, CALM1, CANX, CBL, CBLB, CD247, CD28, CD2AP,
CD3G, CD80, CD86, CDC37, CDC42, CEP43, CFL1, CKB, CNTRL, CPSF6, CRADD, CRK, CSK, CSRP1, CTTN, CUX1, CXCL12, CXCR1, CXCR2, CXCR4, CYFIP2, CYTH1, CYTH2, CYTH3, DCC,
DDX17, DDX3X, DDX3Y, DHX15, DHX30, DHX9, DIAPH1, DNAJA1, DNAJB11, DNM1, DNM2, DNM3, DOCK4, DOCK5, DOK1, DVL3, EEF1A1, EEF1A1P5, EEF1A2, EFNB1, EFNB2, EGF, EGFR, ELAVL1, ELMO2,
EPHB1, EPHB2, EPHB3, EPS15L1, EPS8, ERBB2, ERBB3, ERBB4, ERH, ERRFI1, FAS, FASLG, FAU, FBL, FCGR1A, FCGR2A, FCGR3A, FGD6, FGF1, FGF10, FGF16, FGF17, FGF18, FGF19, FGF2,
FGF20, FGF22, FGF23, FGF3, FGF4, FGF5, FGF6, FGF7, FGF8, FGF9, FGFR1, FGFR1OP2, FGFR2, FGFR3, FGFR4, FRS2, FUS, FYN, GAB1, GAB2, GAREM1, GAREM2, GIT1, GNB1, GNB2,
GNB3, GNB4, GNG10, GNG12, GNG2, GNG3, GNG4, GNG5, GNG7, GNG8, GRAP2, GRB2, GRB7, GSN, H1-1, H1-6, H2AC12, H2AC13, H2AC14, H2AC19, H2AC20, H2AC25, H2AC4, H2AC6, H2AC7,
H2AJ, H2BC11, H2BC12, H2BC12L, H2BC13, H2BC14, H2BC15, H2BC17, H2BC18, H2BC21, H2BC26, H2BC3, H2BC5, H2BC7, H2BC9, H4C6, HACD3, HBEGF, HCK, HGS, HLA-A, HLA-B, HNRNPA0, HNRNPA1, HNRNPA2B1,
HNRNPA3, HNRNPAB, HNRNPC, HNRNPD, HNRNPDL, HNRNPF, HNRNPH1, HNRNPH2, HNRNPH3, HNRNPK, HNRNPL, HNRNPR, HNRNPU, HNRNPUL1, HPS6, HRAS, HRNR, HSP90AA1, HSP90AB1, HSPA5, HSPD1, HUNK, IGF2BP1, IGF2BP2, IGF2BP3,
IGHG1, IGHG2, IGHG3, IGHG4, IGKC, IGKV1-5, IGKV4-1, IGLC1, IGLC2, IGLC3, IGLC6, IL10, IL10RA, IL10RB, IL11, IL11RA, IL12RB1, IL12RB2, IL13, IL13RA1, IL13RA2, IL15, IL15RA, IL17A, IL17F,
IL18, IL1A, IL2, IL20RA, IL21, IL23A, IL2RA, IL2RB, IL3RA, IL4, IL4R, IL5, IL5RA, IL6, IL6R, IL6ST, IL7, IL9, ILF2, ILF3, INPPL1, IRS1, IRS2, IRS4, ITK,
JAK2, KDR, KHDRBS1, KIRREL1, KL, KLB, KRAS, LAT, LAT2, LCK, LCP2, LDHB, LGALS3BP, LPAR1, LPAR2, LPAR3, LRPPRC, LRRFIP1, MAP4K3, MAP4K5, MASP1, MATR3, MIF, MME, MOV10,
MRAS, MRPL12, MRPS14, MRPS17, MRPS18B, MRPS22, MRPS23, MRPS25, MRPS26, MRPS27, MRPS28, MRPS34, MTOR, MYCBP, MYH10, MYH9, MYL6, MYO10, MYO18A, MYO1C, NBN, NBPF8, NCK1, NCKAP1, NCKIPSD,
NEFH, NISCH, NKRF, NPHS1, NPHS2, NRAS, NRG1, NRG2, NTN1, NTN3, NTN4, NTNG1, NTNG2, ODR4, PABPC1, PABPC4, PABPN1, PCBP2, PCID2, PDGFA, PDGFB, PDGFC, PDGFD, PDGFRA, PDGFRB,
PDPK1, PHLDA1, PIK3AP1, PIK3C2B, PIK3CA, PIK3R1, PIK3R2, PIK3R3, PLCG1, PLCG2, PON2, POTEKP, PPM1B, PPP1CA, PPP1CC, PPP5C, PRKCA, PRKCB, PRKCD, PRKCE, PRKCG, PRKCH, PRKCI, PRKCQ, PRKCZ,
PRKD1, PRKD2, PRKD3, PRKRA, PSTPIP2, PTBP1, PTCD3, PTK2, PTK2B, PTPN11, PTPN12, PTPN18, PTPRJ, RAB5A, RAC1, RADIL, RAE1, RALY, RBBP6, RBMX, RHOA, RHOB, RHOC, RIPK1, RPL22,
RPLP0, RPLP0P6, RPLP1, RPS10, RPS11, RPS12, RPS18, RPS2, RPS24, RPS3, RPS4X, RPS5, RRAS, RRAS2, RTCB, RTRAF, RUVBL1, RUVBL2, S100A10, SEMG1, SEMG2, SGK1, SH2D5, SH3PXD2A, SH3PXD2B,
SHC1, SIRPA, SLAIN2, SLC25A13, SLC25A3, SLC25A4, SLC25A5, SLC25A6, SNRPD3, SNX18, SOS1, SOS2, SPINDOC, SPRY1, SPRY2, SPRY3, SPRY4, SPTA1, SRC, SSR1, STAMBP, STAU1, SYK, SYNCRIP, SYNJ1,
TAB1, TEC, TEK, TFCP2, TIAM1, TIMM50, TNFSF10, TPI1, TRADD, TRAF2, TRIM21, TRIM24, TSG101, TTYH2, TUBA1A, TUBA1C, TUBA4A, TUBB, TUBB4B, TUFM, TXK, UBC, UPF1, VAV1, VAV2,
VAV3, VEGFA, WAS, WASF1, WASF2, WASF3, WASL, WDR44, WDR6, WDR77, WIPF1, WIPF2, WIPF3, XRN2, YBX1, YBX3, YWHAB, YWHAE, YWHAG, YWHAH, YWHAQ, YWHAZ, ZMYM2
